Organism: Homo sapiens
Source: Enrichr library PFOCR Pathways 2023
Set type: genes read from a pathway figure of a published paper
Resource: https://pfocr.wikipathways.org/

Genes (10):
C3, C5, C6, C7, CD59, CD59B, CR1, FH, FLNB, TCN1

Gene list: PMC5991421 F1
Study: PMC5991421
